circadian regulation of gene expression
Danio rerio, FishEnrichr library Phenotype GeneRIF

Set type: genes linked to the term through PubMed papers that mention both

Genes (12):
clocka, cry1b, nocta, noctb, nomo, npvf, nr3c1, opn4.1, opn4a, per1b, per2, smad3a
